# PD081510

Organism: Homo sapiens
Source: Probes & Drugs

Targets (4):
- CA12 (carbonic anhydrase 12): biochemical pActivity 9.02
- CA1 (carbonic anhydrase 1): biochemical pActivity 6.38
- CA9 (carbonic anhydrase 9): biochemical pActivity 7.06
- CA2 (carbonic anhydrase 2): biochemical pActivity 7.76
